GO term: chromatin silencing complex
Species: Arabidopsis thaliana
Database: Gene Ontology annotations
Description: Any protein complex that mediates changes in chromatin structure that result in transcriptional silencing.
Identifier: GO:0005677
Parent terms: is a nuclear protein-containing complex
Child terms with annotated genes: eNoSc complex (1)
Aspect: cellular component
Evidence codes: IBA biological aspect of ancestor; IDA direct assay; IEA electronic annotation; ISS sequence or structural similarity

Genes annotated directly (9):
- AT5G40530 (S-adenosyl-L-methionine-dependent methyltransferases superfamily protein): part of, ISS
- VRN2 (VEFS-Box of polycomb protein): part of, IDA PMID:18854416; IBA
- VRN5 (Fibronectin type III domain-containing protein): part of, IDA PMID:18854416; IBA
- FIE (Transducin/WD40 repeat-like superfamily protein): part of, IDA PMID:18854416; IBA
- VEL1 (vernalization5/VIN3-like protein): part of, IDA PMID:18854416; IBA
- SWN (SET domain-containing protein): part of, IDA PMID:18854416
- MSI1 (Transducin/WD40 repeat-like superfamily protein): part of, IDA PMID:18854416
- CLF (SET domain-containing protein): part of, IEA
- VIN3 (Fibronectin type III domain-containing protein): part of, IDA PMID:18854416; IBA

Genes annotated directly: part of, IBA (4):
- EMF2 (VEFS-Box of polycomb protein)
- VEL2 (vernalization5/VIN3-like protein)
- AT4G16810 (VEFS-Box of polycomb protein)
- FIS2 (VEFS-Box of polycomb protein)
